# Sec61 translocon - cg8860 variant (SEC61T-CG8860)

Organism: Drosophila melanogaster
Source: FlyBase gene groups

Members (3):
- Sec61beta (Sec61 beta subunit)
- CG8860 (uncharacterized protein)
- Sec61alpha (Sec61 alpha subunit)

Identifier: FBgg0001283
Parent terms: subgroup of Sec61 translocon complex subunits (SEC61TC); subgroup of Endoplasmic reticulum sec translocon complex subunits (SEC-T)
